Organism: Homo sapiens
Source: GenCC gene-disease validity submissions

Genes (1):
- PRNP (prion protein (Kanno blood group)): definitive (autosomal dominant, Ambry Genetics); strong (autosomal dominant, Genomics England PanelApp); supportive (autosomal dominant, Orphanet) PMID:20301407

Disease: Gerstmann-Straussler-Scheinker syndrome
Identifier: MONDO:0007656
